Sick Sinus Syndrome
Homo sapiens, Enrichr library GeDiPNet 2023

Set type: genes associated with a disease
Resource: http://gedipnet.bicnirrh.res.in/

Genes (27):
KCND3, CALM2, POMC, SCN5A, SLMAP, KCNE5, ABCC9, KCNJ5, SGO1, CACNA1D, MYH6, TRPM4, SCN3B, SCN1B, CACNB2, CACNA2D1, AKAP9, PKP2, SCN2B, SCN10A, GPD1L, KCNJ8, HCN4, KCNE3, GNB5,
RANGRF, CACNA1C
